Organism: Homo sapiens
Source: Probes & Drugs

Targets (8):
- HTR1D (5-hydroxytryptamine receptor 1D): biochemical pActivity 6.6
- HTR1A (5-hydroxytryptamine receptor 1A): biochemical pActivity 6.7
- HTR5A (5-hydroxytryptamine receptor 5A): biochemical pActivity 4.98
- HTR6 (5-hydroxytryptamine receptor 6): biochemical pActivity 7.22; cellular pActivity 7.07
- HTR1E (5-hydroxytryptamine receptor 1E): biochemical pActivity 5.75
- SLC6A2 (solute carrier family 6 member 2): biochemical pActivity 5.2
- HTR2C (5-hydroxytryptamine receptor 2C): biochemical pActivity 5.4
- HTR7 (5-hydroxytryptamine receptor 7): biochemical pActivity 6.37

Compound: PD151074
